endothelium of renal vein
Mus musculus, Alliance of Genome Resources curated wild-type expression

Identifier: EMAPA:30011
Parent terms: part of renal vein
Aspect: anatomical structure

Genes expressed here (2):
- Rassf9 (Ras association (RalGDS/AF-6) domain family (N-terminal) member 9): (TS26, RNA in situ)
- Ephb4 (Eph receptor B4): (TS27, knock-in reporter) PMID:11729236; (TS22, knock-in reporter) PMID:11729236
